Organism: Homo sapiens
Source: Rat Genome Database disease ontology annotations
Evidence codes: EXP inferred from experiment; IAGP association of genotype and phenotype

Genes annotated directly (2):
- STAT5B (signal transducer and activator of transcription 5B): EXP from CTD PMID:17030597; IAGP from ClinVar; IAGP from OMIM; 9 more
- ERCC6L2 (ERCC excision repair 6 like 2): IAGP from ClinVar PMID:25741868

Disease: growth hormone insensitivity syndrome with immune dysregulation 1
A syndrome that is characterized by short stature due to insensitivity to growth hormone and that has material basis in homozygous mutation in the STAT5B gene on chromosome 17q21.
Identifier: DOID:0080836
Synonyms: GHISID1; growth hormone insensitivity due to postreceptor defect; growth hormone insensitivity syndrome with immune dysregulation 1, autosomal recessive; growth hormone insensitivity with immune dysregulation 1; growth hormone insensitivity with immune dysregulation 1, autosomal recessive; growth hormone insensitivity with immunodeficiency
Parent terms: is a autosomal recessive disease; is a Growth Hormone Insensitivity with Immune Dysregulation
